GO term: cellular hypotonic salinity response
Species: Gallus gallus
Database: Gene Ontology annotations
Description: Any process that results in a change in state or activity of a cell (in terms of movement, secretion, enzyme production, gene expression, etc.) as a result of detection of, or exposure to, a decrease in the concentration of salt (particularly but not exclusively sodium and chloride ions) in the environment.
Identifier: GO:0071477
Synonyms: cellular response to hypotonic salt stress
Parent terms: is a hypotonic salinity response; is a cellular response to salt stress; is a cellular hypotonic response
Aspect: biological process
Evidence codes: IEA electronic annotation

Genes annotated directly (1):
- TRPV4 (transient receptor potential cation channel subfamily V member 4): involved in, IEA
